BACH2 (BACH transcriptional regulator 2)
Homo sapiens, ChEA3 tissue library, skin

Content: genes co-expressed with the factor in samples of this tissue

Co-expressed genes (300):
CDH22, CREB5, LGR5, LHX2, LMX1B, SOSTDC1, SLCO2A1, LRIG3, EDAR, RP3-453I5.2, SETBP1, RNF152, KALRN, KIF12, ABI3BP, FAT3, PTCH1, MTRNR2L2, WNK1, TSHR, GATAD2B, NTRK3, AFF2, AC009060.1, PLXDC1,
GLI3, MRTFB, STAC2, FAM166AP3, HUNK, AC005105.2, FKBP1AP2, WFIKKN2, STIM2, UCP2, RP11-274B21.1, GLI2, CCDC3, CLASP1, SLC2A3P1, ZMIZ1, PCDHGB1, KIAA1217, GRM1, TSPAN18, AIG1P1, TUBB1P2, TUBB8P11, VCAN, PLEKHA7,
VN1R21P, SHROOM2, FAM167A, HLF, SIK3, FXYD6, AMTN, HIVEP3, SLC6A1, FGFR2, KAT6A, MTRNR2L8, NFIB, ADAMTS3, ADAMTS17, FOXI3, RAB11FIP1P1, USP17L20, NPNT, PCDHB12, USP17L9P, RP11-157F24.1, MTRNR2L6, RNF183, PFN1P1,
RP11-384L8.2, RGMA, PLEKHG4B, ADGRL3, FBN3, ALOX12P2, ATXN7, MTRNR2L1, PLXDC2, RGS6, VWA2, NCOA2, OR6W1P, EP300, PRKX, RPL5P14, MTRNR2L10, NPHS2, YLPM1, THSD7B, CCDC6, PYY3, PLB1, BPTF, PELI2,
PARM1, UBQLN3, LGALS8, PCARE, FAM197Y8, TET2, TNRC6C, NMNAT2, ABCB11, RP11-572H4.1, AGPAT4, MED13, KLHL3, FNBP1L, ATF7, RFX7, SPEN, GLP1R, FAM197Y4, PSD3, EIF4EBP2P3, TIAM1, BAZ2B, DMD, NCAM1,
TMEM179, PPP1R13B, PDE7A, ISM1, PRDM2, PRDM11, ADGRB1, OR7E7P, PDZD2, AC011242.5, NCOA1, OR52B6, FOXO3, AC104058.1, CSRNP3, TMEM200C, NIPBL, TDRD5, RP11-797H7.1, DNAJB8, CTD-2218K11.3, SOBP, MTUS1, AIF1, UBE2QL1,
GAREM1, DICER1, SMOC2, SCAF4, EMP2, CREBBP, ZNF493, PRRC2C, HIVEP1, RP11-452N17.1, PCGF3, POGZ, RP11-155N3.4, GRHL2, ZNF727, AC006427.2, SMAD1, FZD1, CCKBR, GLI1, NMNAT1P1, BRAF, PYDC2, BOC, BMPR2,
AC073135.4, TGFB3, RBP1, NCOA6, SMARCC1, FOXN3, AC011431.1, CASZ1, ARHGAP32, WBP1LP1, CUX2, CHCHD7, FOXO6, BARX2, TSPY3, EGR3, NPIPB4, GRIP1, GAB1, GNRHR2, TGM3, NEO1, ACVR1B, ALDH3A2, C3AR1,
ZNF292, VANGL2, CSF1R, GTF2I, PCM1, PHF21A, FRS2, TYROBP, AC115115.4, CAMK1D, SLAMF8, MAGI1, ZNF532, ENPEP, PARD3, OMP, MPPED1, RP11-216M21.1, MBNL3, EIF4EBP2, RP11-287J9.1, MARF1, KMT2A, DAAM1, NPM1P27,
BGN, TFAP2B, ABCC12, NFATC3, CX3CR1, USP17L22, SOX13, NIN, SFRP5, PPM1L, USP31, RP11-384D10.1, CLDN1, DDI2, SOX9, SPDYE2, AC080125.1, PCDHGB3, SLC7A8, TRABD2B, DDX17, OTX1, SIGLEC20P, PIK3C2B, MPEG1,
LRRC37A2, RP11-927P21.12, HEYL, JCHAINP1, ABLIM1, SYNE2, CACHD1, CELSR2, WBP1LP6, CTD-2339M3.1, KDM3A, ROBO1, EPCIP, USP17L7, PCDHGC4, SP1, KIAA1671, ZNF462, TRIM33, HINT2P1, BRD10, RP11-797J4.1, MMP11, LDLRAD4, ARHGEF9,
PNRC1, TNRC6B, RP11-813B8.1, TRPV6, TFCP2L1, TPSAB1, RP11-927P21.6, MCC, GABBR1, FRRS1, PUM1, BHLHE41, RP3-389A20.5, MAX, TCP11L2, OR2V2, MTSS1, HIGD1AP6, RPS3P2, NHSL2, NCBP3, GPR161, IRF2BP2, KIF1B, RPL41P1
